Organism: Sus scrofa
Source: Gene Ontology annotations
Aspect: molecular function
Evidence codes: IEA electronic annotation

Genes annotated directly: enables, IEA (4):
SLC38A9 SLC43A1 SLC7A8 SLC7A4

GO term: L-leucine transmembrane transporter activity
Enables the transfer of L-leucine from one side of a membrane to the other. L-leucine is 2-amino-4-methylpentanoic acid.
Identifier: GO:0015190
Parent terms: is a neutral L-amino acid transmembrane transporter activity; is a L-amino acid transmembrane transporter activity; is a branched-chain amino acid transmembrane transporter activity
